Disease: autosomal recessive Parkinson disease 14
Species: Homo sapiens
Database: GenCC gene-disease validity submissions
Identifier: MONDO:0013060

Genes (1):
- PLA2G6 (phospholipase A2 group VI): moderate (autosomal recessive, Ambry Genetics); strong (autosomal recessive, Genomics England PanelApp); strong (autosomal recessive, Labcorp Genetics (formerly Invitae)) PMID:18570303 PMID:20938027; supportive (autosomal recessive, Orphanet)
